# protein localization to adherens junction

Organism: Macaca mulatta
Source: Gene Ontology annotations
Aspect: biological process
Evidence codes: IBA biological aspect of ancestor; IEA electronic annotation

Any process in which a protein is transported to, and/or maintained at the adherens junction.

Genes annotated directly (3):
- MPP7 (MAGUK p55 scaffold protein 7): involved in, IBA; IEA
- ACTB (actin beta): involved in, IEA
- A0A1D5QGH4: involved in, IEA

Identifier: GO:0071896
Synonyms: protein localisation in adherens junction; protein localisation in cell-cell adherens junction; protein localisation to adherens junction; protein localisation to cell-cell adherens junction; protein localization in adherens junction; protein localization in cell-cell adherens junction
Parent terms: is a protein localization to cell-cell junction
